autosomal dominant cerebellar ataxia
Saccharomyces cerevisiae S288C, Alliance of Genome Resources disease annotations

A cerebellar ataxia that has material basis in autosomal dominant inheritance.

Identifier: DOID:1441
Parent terms: is a autosomal dominant disease; is a cerebellar ataxia
Child terms with annotated genes: spinocerebellar ataxia 2 (1); spinocerebellar ataxia 7 (1); spinocerebellar ataxia 10 (1); spinocerebellar ataxia 12 (1); spinocerebellar ataxia 14 (1); spinocerebellar ataxia 17 (1); spinocerebellar ataxia 26 (2); spinocerebellar ataxia 28 (2); spinocerebellar ataxia 34 (1); spinocerebellar ataxia 36 (1); spinocerebellar ataxia 38 (2); hypomyelinating leukoencephalopathy (1); cerebellar ataxia type 47 (1); cerebellar ataxia type 48 (1); Machado-Joseph disease (4)
Evidence codes: IEA electronic annotation; IMP mutant phenotype; ISS sequence or structural similarity

Associated genes (7):
- ATP6 (F1F0 ATP synthase subunit a): implicated, IMP PMID:24316278; ISS based on MT-ATP6 (Hsa) PMID:24316278
- CDC55 (protein phosphatase 2A regulatory subunit CDC55): implicated via orthology, IEA based on PPP2R2B (Hsa), tws (Dme)
- PBP1 (Pbp1p): implicated via orthology, IEA based on atx-2 (Cel)
- SEC4 (Rab family GTPase SEC4): implicated via orthology, IEA based on RAB3A (Hsa)
- SGF73 (deubiquitination module subunit SGF73): implicated via orthology, IEA based on ATXN7 (Hsa)
- SPT15 (TATA-binding protein): implicated via orthology, IEA based on TBP (Hsa)
- TOP1 (DNA topoisomerase 1): implicated via orthology, IEA based on TOP1MT (Hsa)

Further genes annotated to more specific terms (16):
- EFT2 (elongation factor 2)
- YMR084W (putative glutamine--fructose-6-phosphate transaminase)
- GFA1 (glutamine--fructose-6-phosphate transaminase (isomerizing) GFA1)
- KRS1 (lysine--tRNA ligase KRS1)
- YMR085W (uncharacterized protein)
- ELO3 (fatty acid elongase ELO3)
- TAH1 (Tah1p)
- PKC1 (protein kinase C)
- CTR86 (Ctr86p)
- AFG3 (AAA family ATPase AFG3)
- PUF3 (mRNA-binding protein PUF3)
- VPS30 (beclin 1)
- YTA12 (m-AAA protease subunit YTA12)
- ELO2 (fatty acid elongase ELO2)
- EFT1 (elongation factor 2)
- NOP56 (snoRNP complex protein NOP56)
